GO term: TORC1 complex assembly
Species: Bos taurus
Database: Gene Ontology annotations
Description: The aggregation, arrangement and bonding together of a set of components to form a TORC1 complex.
Identifier: GO:1905669
Synonyms: nutrient sensitive complex assembly; nutrient sensitive complex formation; rapamycin and nutrient-sensitive TOR complex assembly; rapamycin and nutrient-sensitive TOR complex formation; TOR complex 1 assembly; TOR complex 1 formation
Parent terms: is a protein-containing complex assembly
Aspect: biological process
Evidence codes: IEA electronic annotation

Genes annotated directly (2):
- PIH1D1 (PIH1 domain containing 1): involved in, IEA
- TRAF2 (TNF receptor associated factor 2): involved in, IEA
